Set: Syndactyly Of The Toes
Species: Homo sapiens
Database: Enrichr library GeDiPNet 2023
Set type: genes associated with a disease
Resource: http://gedipnet.bicnirrh.res.in/

Genes (195):
ABL1, ACSL4, ADNP, AFG2A, AGTR2, ALG13, APC, ARCN1, ARHGAP31, ARHGEF6, ARL6IP6, ARX, ATP6V1B2, AUTS2, B3GLCT, BCOR, BCR, BHLHA9, BMP2, BMP4, BMPR1B, BMS1, BRCA1, BRCA2, BRIP1,
CCNQ, CD96, CDC45, CDKL5, CEP120, CEP55, CERT1, CKAP2L, CLCF1, CLCN4, CNKSR2, COL7A1, CPLANE1, CREBBP, CRKL, CRMP1, CUL4B, DACT1, DDX11, DEAF1, DHCR7, DLG3, DLL4, DMD, DYNC2H1,
DYNC2I1, DYNC2I2, DYNC2LI1, DYRK1A, EBP, EFNB1, ERCC4, EVC, FANCA, FANCB, FANCC, FANCD2, FANCE, FANCF, FANCG, FANCI, FANCL, FANCM, FBLN1, FGFR1, FGFR2, FIG4, FLI1, FLII, FLNA,
FRAS1, FREM2, FRMPD4, FTSJ1, GDF5, GDI1, GJA1, GLI3, GNE, GPC3, GPC4, GRIP1, HCFC1, HDAC4, HDAC8, HOXD13, HUWE1, IFT140, IFT172, IFT38, IFT80, IL1RAPL1, IQSEC2, IRF6, KCNJ2,
KCTD1, KIF7, KMT2A, KYNU, LIG4, LMBR1, LRP4, MAD2L2, MAN1B1, MAPK1, MECP2, MED12, MEF2C, MEGF8, MEIS2, MID2, MYCN, MYH8, NECTIN1, NEDD4L, NEK9, NIPBL, NOG, NSUN2, NXN,
OTUD6B, PAK3, PALB2, PHF6, PHGDH, PIGY, PIK3CA, POLR3A, PORCN, PTCH1, PTCHD1, RAB23, RAB39B, RAD21, RAD51, RAD51C, RAI1, RBPJ, RFWD3, RHOBTB2, RIPK4, ROR2, RPS6KA3, SALL1, SALL4,
SC5D, SCN8A, SETD5, SF3B4, SHANK3, SHH, SIK3, SIN3A, SLC12A6, SLC39A8, SLC9A7, SLX4, SMAD4, SMC1A, SMC3, SMO, SMOC1, SOX5, STEEP1, SYNGAP1, SYP, TBR1, TBX15, TBX22, TCTN3,
TFAP2B, TICRR, TP63, TRIO, TSPAN7, TTC21B, TWIST1, TWIST2, TXNL4A, UBE2T, UPF3B, USP27X, USP9X, WDR19, WNT10B, WNT7A, XRCC2, ZNF41, ZNF711, ZNF81
